Uterus cancer
Homo sapiens, miEAA, MNDR precursor

microRNAs (3):
hsa-let-7f-1, hsa-let-7f-2, hsa-mir-409
